Compounds and their targets, Probes & Drugs
Organism: Homo sapiens

PD232777: LMNA (biochemical pActivity 7.85); MAPT (biochemical pActivity 4.75)
PD228725: LMNA (biochemical pActivity 7.9)
PD228692: LMNA (biochemical pActivity 7.9); MAPT (biochemical pActivity 5.15)
PD227970: LMNA (biochemical pActivity 7.9); MAPT (biochemical pActivity 5.35)
PD227731: LMNA (biochemical pActivity 7.9); TP53 (biochemical pActivity 5.1)
PD232696: LMNA (biochemical pActivity 7.9); TP53 (biochemical pActivity 8.49)
PD228947: LMNA (biochemical pActivity 7.95)
PD230612: LMNA (biochemical pActivity 7.95)
PD234044: LMNA (biochemical pActivity 7.95)
PD233980: LMNA (biochemical pActivity 7.95); MAPT (biochemical pActivity 5.55); F2 (biochemical pActivity 8.27)
UBIDECARENONE: LMNA (biochemical pActivity 7.95); NDUFV3 (cofactor); SDHA (cofactor)
PD227266: LMNA (biochemical pActivity 8.0)
PD227402: LMNA (biochemical pActivity 8.0)
PD229619: LMNA (biochemical pActivity 8.0)
PD230739: LMNA (biochemical pActivity 8.0)
PD231313: LMNA (biochemical pActivity 8.0)
PD231769: LMNA (biochemical pActivity 8.0); MAPT (biochemical pActivity 4.5)
PD228839: LMNA (biochemical pActivity 8.0); NS1 (biochemical pActivity 6.5); RORC (biochemical pActivity 5.6)
PD242830: LMNA (biochemical pActivity 8.0); RECQL (biochemical pActivity 5.15)
PD225951: LMNA (biochemical pActivity 8.05)
PD229693: LMNA (biochemical pActivity 8.05)
PD230328: LMNA (biochemical pActivity 8.05)
PD231335: LMNA (biochemical pActivity 8.05); MAPT (biochemical pActivity 4.5)
cis(+/-)-8-OH-PBZI hydrobromide: LMNA (biochemical pActivity 8.05); NFO (biochemical pActivity 4.2)
WAY-382576: LMNA (biochemical pActivity 8.05); SMN1 (biochemical pActivity 6.8)
STREPTOMYCIN: LMNA (biochemical pActivity 8.05); THRB (biochemical pActivity 8.46)
PD226087: LMNA (biochemical pActivity 8.1)
PD228651: LMNA (biochemical pActivity 8.1)
PD226699: LMNA (biochemical pActivity 8.1); KMT2A (biochemical pActivity 4.4); MEN1 (biochemical pActivity 4.4)
PD226014: LMNA (biochemical pActivity 8.1); SMN1 (biochemical pActivity 4.7); RAB9A (biochemical pActivity 5.35)
ACETOSYRINGONE: LMNA (biochemical pActivity 8.15)
PD132777: LMNA (biochemical pActivity 8.15)
PD233567: LMNA (biochemical pActivity 8.15); POLB (biochemical pActivity 5.0)
PD011767: LMNA (biochemical pActivity 8.2)
PD228249: LMNA (biochemical pActivity 8.25)
PD232195: LMNA (biochemical pActivity 8.25)
ACETAMIDE: LMNA (biochemical pActivity 8.25); BLM (biochemical pActivity 8.96); PMP22 (biochemical pActivity 5.02)
PD227330: LMNA (biochemical pActivity 8.25); MAPT (biochemical pActivity 5.35)
PD226516: LMNA (biochemical pActivity 8.3)
PD229032: LMNA (biochemical pActivity 8.3)
